Organism: Homo sapiens
Source: DrugCentral

Targets (14):
- PGR (progesterone receptor): antagonist; mechanism of action; pKi 8.74; nuclear hormone receptor
- NR1I2 (nuclear receptor subfamily 1 group I member 2): agonist; pEC50 5; nuclear hormone receptor
- OPRM1 (opioid receptor mu 1): pKi 6.001; gpcr
- OPRK1 (opioid receptor kappa 1): pKi 5.095; gpcr
- CYP3A4 (cytochrome P450 family 3 subfamily A member 4): pKi 6.64; enzyme
- NR3C1 (nuclear receptor subfamily 3 group C member 1): antagonist; mechanism of action; pIC50 9; nuclear hormone receptor
- AR (androgen receptor): pKi 8.33; nuclear hormone receptor
- ESR2 (estrogen receptor 2): pKi 5.54; nuclear hormone receptor
- FYN (FYN proto-oncogene, Src family tyrosine kinase): pIC50 4.67; kinase
- SIGMAR1 (sigma receptor chaperone 1): pKi 4.957; membrane receptor
- MAPK14 (mitogen-activated protein kinase 14): pIC50 4.081; kinase
- ADRA2B (adrenoceptor alpha 2B): pKi 4.918; gpcr
- ESR1 (estrogen receptor 1): pIC50 5.3; nuclear hormone receptor
- NR3C2 (nuclear receptor subfamily 3 group C member 2): pIC50 5.68; nuclear hormone receptor

Compound: mifepristone
